Organism: Homo sapiens
Source: Enrichr library Enrichr Submissions TF-Gene Coocurrence
Set type: genes that most often occur with a transcription factor in gene lists submitted by users
Resource: http://amp.pharm.mssm.edu/Enrichr

Genes (299):
ABCA1, ABL1, ABLIM1, ABR, ACTB, ACTG1, ACTN1, ACTN4, AGAP1, AGO2, AGRN, AHDC1, AHNAK, AKAP13, AKT1, ANK1, ANK3, ANKRD11, ANXA2, APP, ARHGEF2, ARID1A, ARID1B, ARID5B, ASAP1,
ATP2A2, ATXN1, ATXN2, AURKB, AUTS2, BAIAP2, BCAR1, BCL6, BCL9L, BCOR, BHLHE40, BPTF, BRD4, BTG2, CACNA1A, CCND1, CCND2, CD44, CDK6, CDKN1A, CEBPB, CELSR1, CHD3, CHD4, CHD6,
CHD7, CHD9, CIC, CLSTN1, CMIP, COL18A1, COL1A1, COL4A1, COL4A2, COL5A1, CREBBP, CTDSP2, CTNNB1, CUX1, CXXC5, DAB2IP, DDIT4, DDR2, DLC1, DLGAP4, DNMT3A, DNPEP, DOT1L, DPYSL2, DST,
DUSP1, DUSP6, DYNC1H1, ECE1, EEF2, EGFR, EGR1, EIF4G1, EP300, EP400, EPAS1, EPHA2, ETS1, ETV6, FASN, FAT1, FGFR1, FLNA, FLNB, FN1, FOS, FOSL2, FOXK1, FOXO1, FOXO3,
FOXP1, FRMD4A, FSCN1, FYN, GAPDH, GATAD2A, GNAS, GPI, GSE1, GSK3B, GSN, HDAC4, HDAC7, HHAT, HIPK2, HIVEP2, HIVEP3, HMGA1, HOOK1, HOOK2, HSP90AA1, HSP90AB1, HSPA8, HSPB1, HSPG2,
HUWE1, IGF1R, IGF2R, INF2, IQSEC1, IRF2BP2, IRF2BPL, IRS1, IRS2, ITM2C, ITPR1, JARID2, JUN, JUNB, JUND, JUP, KDM4B, KDM6B, KHSRP, KLF13, KLF4, KLF6, KMT2B, KMT2C, LAMA5,
LARP1, LASP1, LDLR, LMNA, LPP, LRIG1, LRP1, LRP5, LRRFIP1, MACF1, MAD1L1, MAP1B, MAP4K4, MAP7D1, MAPK8IP3, MCF2L, MEF2D, MICAL3, MIDN, MKNK2, MLF2, MPRIP, MRTFA, MYC, MYH9,
MYO10, MYO18A, MYO9B, MYOF, NAV1, NAV2, NCOA2, NCOA3, NCOR1, NDRG1, NEDD4L, NFATC1, NFIA, NFIB, NFIC, NFIX, NIBAN2, NOTCH1, NOTCH2, NR3C1, NUMA1, PABPC1, PALLD, PARD3, PDE4DIP,
PDPK1, PFKFB3, PIEZO1, PIK3R1, PITRM1, PKD1, PKM, PKN1, PLEC, PLXNA1, PLXNB2, PLXND1, PMEPA1, POLR1G, POLR2A, PRG2, PRKCA, PRKCSH, PRNP, PRR12, PRRC2A, PRRC2B, PRRC2C, PSAP, PTEN,
PTP4A3, PTPRF, PTPRS, PXDN, RAI1, RAPGEF1, RARA, RASA3, RERE, RHOB, RPTOR, RREB1, RTN4, RUNX1, RXRA, SCARB1, SEPTIN9, SGK1, SH3PXD2A, SIPA1L3, SLC2A1, SLC6A6, SLC7A5, SMAD3, SMAD7,
SMARCA2, SMARCA4, SMIM29, SPEN, SPTAN1, SPTBN1, SQSTM1, SRC, SRCAP, SREBF1, SRRM2, STAT3, SULF2, SVIL, SYNE1, TACC2, TCF3, TCF4, TCF7L2, TEAD1, THBS1, TIAM1, TLE3, TNK2, TNRC18,
TNRC6B, TNS1, TNS3, TPM1, TRAF3, TRIO, TRRAP, TTYH3, UBC, UBR4, UTRN, VCL, VEGFA, VIM, WNK1, ZBTB16, ZBTB20, ZBTB7A, ZFHX3, ZFP36L1, ZFP36L2, ZMIZ1, ZMYND8, ZYX

Gene list: NCOR2
